GO term: positive regulation of proteolysis
Species: Candida albicans SC5314
Database: Gene Ontology annotations
Description: Any process that activates or increases the frequency, rate or extent of the hydrolysis of a peptide bond or bonds within a protein.
Identifier: GO:0045862
Synonyms: positive regulation of peptidolysis; up regulation of proteolysis; up-regulation of proteolysis; upregulation of proteolysis
Parent terms: is a regulation of proteolysis; is a positive regulation of protein metabolic process
Regulates: positively regulates proteolysis
Aspect: biological process
Evidence codes: IBA biological aspect of ancestor

Genes annotated directly (1):
- CAALFM_C405250WA (uncharacterized protein): involved in, IBA
